Organism: Homo sapiens
Source: Enrichr library TargetScan microRNA 2017
Set type: predicted targets of a microRNA
Resource: http://www.targetscan.org/

Genes (1553):
A1CF, AAK1, ABCA13, ABCD2, ABCG2, ABHD5, ABHD6, ABI2, ABL2, ABRA, ACADSB, ACVR1C, ACVR2B, ADAM19, ADAM2, ADAMTS1, ADARB2, ADI1, AEBP2, AFAP1, AFAP1L2, AFDN, AFF2, AFF3, AFF4,
AGGF1, AGL, AGPAT4, AGT, AHCY, AHCYL2, AHI1, AHNAK, AIF1L, AIPL1, AK2, AK3, AKAP6, AKIRIN2, ALDH1A3, ALDH3A2, ALDH7A1, ALG13, ALG9, ALKAL1, ALX4, AMER1, AMFR, AMPD3, ANAPC7,
ANGPT2, ANKFY1, ANKH, ANKRD12, ANKRD13A, ANKRD13C, ANP32E, AP5M1, APBB2, API5, ARB2A, ARFGEF2, ARHGAP18, ARHGAP26, ARHGAP32, ARHGAP35, ARHGAP5, ARHGAP6, ARHGEF12, ARHGEF38, ARHGEF7, ARHGEF9, ARL1, ARL2BP, ARL4A,
ARL4C, ARL5B, ARL6IP1, ARL8A, ARRDC4, ARSB, ASAP1, ASB16-AS1, ASB4, ASF1B, ASH1L, ASPH, ASTN2, ATAD1, ATAD2B, ATG13, ATG2B, ATG7, ATM, ATP10D, ATP11A, ATP11B, ATP13A3, ATP2A2, ATP2B3,
ATP6V0A2, ATP6V1B2, ATP6V1C2, ATP7A, ATP8A1, ATP8B2, ATRN, ATXN1, ATXN7, ATXN7L3, BAAT, BACH2, BATF2, BCAP31, BCAT1, BCCIP, BCL11B, BCL2, BCL2L14, BCL2L15, BCLAF1, BDNF, BEGAIN, BEND4, BICD2,
BLTP3A, BMP6, BMPR1B, BMS1, BNC2, BNIPL, BPNT2, BRAP, BRD3, BRIP1, BRWD1, BRWD3, BST1, BTBD1, BTBD3, BTG3, BTLA, C10orf88, C14orf39, C16orf46, C18orf32, C1GALT1, C1orf52, C20orf203, C21orf91,
C2CD5, C3orf70, C5orf63, C6orf120, C8orf34, CA12, CA8, CAB39, CABLES1, CACNA1E, CACNA1I, CACNB4, CACNG8, CACYBP, CADM2, CADPS2, CALML4, CAMKK1, CAMLG, CAND1, CAND2, CAPZA2, CASP14, CAST, CATSPERT,
CAV1, CAVIN4, CBFA2T2, CBL, CBR4, CCBE1, CCDC112, CCDC117, CCDC141, CCDC149, CCDC170, CCDC71L, CCDC88A, CCDC9B, CCN2, CCN6, CCNG1, CCNI2, CCNT2, CCNY, CCPG1, CCR2, CCSAP, CCZ1, CCZ1B,
CD177, CD200, CD28, CD2AP, CD99L2, CDADC1, CDC14A, CDC16, CDC25B, CDC42BPA, CDC50A, CDC73, CDCA7L, CDCA8, CDH1, CDH10, CDH13, CDH17, CDIP1, CDK2, CDK5RAP3, CDK6, CDKN2B, CDYL, CEBPG,
CEMIP2, CEP126, CEP44, CEP85, CETN3, CFAP44, CFLAR, CFTR, CHCHD7, CHD9, CHDH, CHERP, CHFR, CHIC1, CHODL, CHORDC1, CHRDL1, CHRNA4, CHST3, CHSY1, CHURC1, CIT, CLCC1, CLCN5, CLDN1,
CLDN10, CLEC5A, CLEC7A, CLIC4, CLIC5, CLN5, CLOCK, CLTC, CNGB1, CNNM4, CNPY1, CNR1, CNTF, CNTLN, COL12A1, COL24A1, COL4A4, COPS8, COX15, COX16, COX7A2L, CP, CPAP, CPD, CPEB3,
CPNE3, CRAMP1, CRBN, CREB1, CREB3L1, CREBRF, CRISPLD1, CRK, CRLS1, CRPPA, CSGALNACT2, CSNK1D, CT45A1, CT45A2, CT45A3, CT45A5, CT45A6, CTC1, CTIF, CTNNA1, CTR9, CTSO, CTXN2, CUL3, CXADR,
CXCL1, CXCL12, CXCL2, CXorf38, CYB5B, CYCS, CYLD, CYP1B1, CYP3A43, CYRIA, CYTIP, CZIB, DAB2, DAZL, DBT, DCAF10, DCAF16, DCAF4L1, DCAF4L2, DCDC2, DCLK1, DCLK3, DCLRE1A, DCP2, DCPH1,
DCTN4, DCTN5, DCUN1D4, DCUN1D5, DDAH1, DDHD2, DDX3X, DDX46, DDX6, DEK, DENND4A, DESI2, DEUP1, DGKE, DHX40, DICER1, DIDO1, DIO2, DIP2C, DIPK2B, DIRAS1, DIRAS2, DIRAS3, DIS3, DLST,
DMAC1, DMAC2, DNAH14, DNAJA3, DNAJB7, DNAJC16, DNAJC18, DNAJC21, DNAL1, DND1, DNM1L, DNMT3A, DOCK8-AS1, DOLPP1, DPEP2, DPH3, DRAM1, DRAM2, DSC2, DTWD1, DTWD2, DUSP16, DUSP19, DUSP21, DUSP3,
DYNC1LI2, DYNLT2B, DYRK2, DZIP1, E2F3, E2F7, EARS2, EDAR, EDEM1, EDN3, EEA1, EEIG2, EFNA5, EFR3A, EGLN1, EHF, EHHADH, EIF4E3, EIF5A2, ELAC1, ELF5, ELK1, ELOC, ELOVL4, ELOVL7,
EMC10, EMCN, ENAH, ENAM, ENKUR, ENPP2, ENPP4, ENTPD7, EP400, EPB41L5, EPG5, EPHA5, EPHB2, EPM2AIP1, ERBIN, ERI1, ERI2, ERICH1, ERMP1, ESCO2, ESR2, ESRP1, ESRRG, ESYT2, ETS2,
ETV5, ETV6, EVI5, EXD1, F11R, F13A1, FAABTP, FADS1, FAM120C, FAM133A, FAM13B, FAM167A, FAM169BP, FAM199X, FAM234B, FAM8A1, FANCC, FAR1, FARP1, FAS, FAT1, FAT3, FBN1, FBXL2, FBXO21,
FBXO3, FBXO33, FBXO45, FBXO48, FBXW8, FCHO2, FECH, FERRY3, FGF7, FIP1L1, FKBP5, FKRP, FLRT2, FLT1, FMR1, FNDC3B, FOS, FOXA1, FOXN2, FOXP1, FOXP2, FRG2, FRG2C, FSHB, FSTL1,
FUNDC2, FUT2, FUT9, FXN, FXR1, FYTTD1, FZD3, FZD4, FZD6, G6PC2, GABRA1, GABRG1, GALNT2, GAN, GART, GATD3, GBP3, GBP4, GCSAM, GDA, GDAP2, GDF9, GFM1, GFPT1, GFPT2,
GFRA1, GGCX, GGPS1, GINS4, GIT2, GJA3, GJB2, GJC1, GK5, GLI3, GLRA2, GLRB, GLS, GMFB, GNL1, GNL3L, GNPTAB, GOLGA6L10, GOLGA6L9, GOSR1, GPATCH1, GPATCH2L, GPC4, GPCPD1, GPD1L,
GPNMB, GPR12, GPR26, GPRASP3, GPRIN3, GPT2, GRAMD2B, GRID1, GRIK3, GRIN2A, GSK3B, GSKIP, GTF2E1, GTF2H5, GTF3C3, GUCY1A1, GUF1, GXYLT1, H2AJ, H2AZ2, H3-3B, HAL, HAUS5, HBP1, HBS1L,
HCAR3, HCN1, HDAC10, HDAC2, HDAC8, HDAC9, HDHD2, HDLBP, HDX, HECA, HES6, HEY2, HGS, HHEX, HIPK1, HIPK3, HNF4G, HNRNPA1, HNRNPDL, HNRNPF, HNRNPH1, HNRNPH2, HOATZ, HOMER1, HOXC9,
HPCAL4, HPGD, HS3ST1, HS3ST3A1, HS3ST5, HS6ST2, HSBP1, HSD11B1, HSF2, HSP90AA1, HSPA4, HTRA2, HYCC1, ICA1L, ICOS, IDH1, IFI44L, IFNK, IFT46, IFT70A, IKZF1, IKZF2, IL17D, IL17RD, IL1R1,
IL1RAP, IL2, IL2RA, IL36RN, IL6ST, IMPA2, ING1, INSL6, IPO5, IPO9, IQCK, IREB2, IRF2BPL, IRF4, IRS1, ITFG2, ITGA2, ITGAV, ITGB1, IVNS1ABP, JADE1, JAZF1, JMY, JRK, JUN,
KANSL3, KAT2B, KATNBL1, KBTBD6, KBTBD7, KCNA4, KCNAB1, KCNC2, KCNG3, KCNJ12, KCNN3, KCNQ5, KCNS2, KCTD12, KCTD15, KCTD16, KCTD18, KDM4C, KDM5A, KHDRBS1, KHDRBS2, KHNYN, KIAA0930, KIAA1143, KIAA1210,
KICS2, KIF1A, KIF1B, KIF24, KIF3A, KIF5B, KL, KLF12, KLHL1, KLHL12, KLHL28, KLHL3, KLHL31, KLHL32, KLHL42, KLHL6, KMO, KMT5B, KNG1, KPNA1, KRR1, KRT2, L2HGDH, LAMC1, LAMP2,
LAMTOR3, LANCL2, LANCL3, LARP4, LCA5, LCOR, LEP, LETMD1, LGALSL, LHFPL3, LIMCH1, LIN7C, LIPG, LMAN1, LMBR1, LMNTD1, LMO4, LMO7, LNPEP, LNX1, LNX2, LONRF1, LONRF2, LOX, LPCAT2,
LPP, LRATD1, LRCH2, LRP4, LRPPRC, LRRC15, LRRC58, LRRN4CL, LRRTM2, LSAMP, LSG1, LTBP1, LUC7L3, LYPD5, LYRM7, MAB21L3, MAEA, MAGEA12, MAGEB16, MAGEB2, MAMDC2, MAN1A2, MAP10, MAP2, MAP3K21,
MAP3K9, MAP4K5, MARCHF1, MARCHF3, MARK4, MBD1, MBD4, MBNL1, MBNL3, MBOAT7, MCC, MCTP1, MCTP2, MDM2, MDM4, MEAF6, MED21, MED28, MEGF11, MEGF9, METTL8, MEX3C, MFAP2, MFAP3, MGAM,
MIB1, MICA, MICB, MIER1, MINAR1, MINDY2, MIPOL1, MIS18BP1, MITF, MKI67, MKRN1, MLANA, MLF1, MMAA, MMP16, MMRN1, MOB1B, MOB4, MON2, MOSPD2, MPP7, MPRIP, MRE11, MRO, MRPL10,
MRPL19, MRPL30, MRPL35, MRPL42, MRPS23, MSANTD3-TMEFF1, MSL3, MSR1, MTF2, MTHFD2L, MTMR7, MTPAP, MTPN, MTRR, MTSS1, MUTYH, MYCBP, MYCBP2, MYEF2, MYLK, MYO5A, MYO6, MYPOP, MYSM1, MYT1,
MZT1, N4BP1, N4BP2, N4BP2L2, N4BP3, NAA30, NAA38, NAA50, NAB1, NANOS1, NAP1L1, NAPB, NCBP1, NCOA1, NCOA6, NCOR1, NDC1, NDUFA10, NDUFA5, NECAB1, NEDD9, NEGR1, NEK6, NETO2, NF1,
NFAT5, NFATC3, NFIA, NKAPL, NKD1, NMNAT1, NOLC1, NOTCH2NLA, NOX4, NPAP1, NPNT, NPR3, NR1D2, NR2C1, NR2C2, NR5A2, NRCAM, NRG3, NRGN, NRIP2, NSD1, NSMAF, NT5C3A, NUFIP1, NUFIP2,
NUP160, NUP50, NUP58, NUS1, NUTM2G, NWD2, NXPH3, OARD1, OCLN, OLA1, OLAH, OLIG2, OPA3, OPALIN, OPN5, ORC4, ORMDL1, OSBP, OSBPL11, OSBPL8, OSBPL9, OTUD3, OTUD6B, OTULIN, OTULINL,
OXA1L, OXR1, OXSR1, P2RY1, PADI2, PAIP2, PAK4, PALM2AKAP2, PANK1, PAPOLA, PAQR8, PARD6B, PARP11, PARP9, PARPBP, PASK, PATZ1, PAX3, PAX6, PCDH10, PCDH11X, PCDH11Y, PCDH9, PCDHB7, PCMTD2,
PCYT1B, PDCD2, PDE10A, PDE1C, PDE4D, PDIA6, PDIK1L, PDK1, PDK2, PDK4, PDP2, PDPK1, PDPR, PDZD2, PEF1, PELI2, PEX19, PGAP1, PGCKA1, PGGT1B, PGM2, PGM2L1, PGM3, PGR, PGRMC1,
PHACTR2, PHC3, PHETA1, PHF20L1, PHF6, PHF8, PHIP, PHLPP2, PHTF2, PHYH, PI4KB, PIGA, PIGM, PIK3CD, PIK3CG, PIK3R1, PIK3R3, PIN4, PITHD1, PITPNB, PITX2, PJA2, PKHD1, PKIB, PKLR,
PKP2, PLAC8, PLD1, PLD5, PLD6, PLEKHA2, PLEKHA5, PLEKHA6, PLEKHG1, PLSCR1, PLXNA4, PLXNB1, PM20D2, PMAIP1, PML, PNKD, PNMA8A, PNN, PNPLA3, POFUT2, POGLUT3, POLD3, POLH, POLI, POLR1F,
POLR3E, POLR3F, POP7, PPARGC1B, PPHLN1, PPIP5K2, PPM1A, PPM1D, PPM1E, PPM1H, PPP1CB, PPP1R2, PPP1R3B, PPP1R9A, PPP2R5C, PPP3R2, PPP4R3B, PREP, PRKAR1A, PRKAR2A, PRKD3, PRKDC, PRLR, PRMT2, PROSER1,
PRPF38B, PRR20A, PRR20B, PRR20C, PRR20D, PRR20E, PRR27, PRRC1, PRRG4, PRTG, PTAR1, PTCH1, PTEN, PTGER3, PTGFR, PTGR3, PTH2R, PTPN21, PTPRN, PWWP2A, PWWP3B, PYROXD2, QKI, QSER1, R3HCC1L,
RAB14, RAB27B, RAB5A, RAB8B, RABEP1, RACGAP1, RAG1, RAG2, RAI14, RAP1GDS1, RAP2B, RAP2C, RAPGEF5, RAPH1, RARB, RASGRP1, RAVER2, RB1, RB1CC1, RBBP4, RBBP6, RBFA, RBL2, RBM14, RBM17,
RBM20, RBM41, RBMS1, RBSN, RCAN2, RCBTB1, RCCD1, RCOR1, REEP5, RELCH, REPS2, RER1, RETSAT, RFFL, RFTN1, RFX7, RFXAP, RHAG, RHOU, RIC3, RICTOR, RIGI, RIMBP2, RIMKLB, RIMS4,
RIOK2, RLIG1, RLIM, RNASE7, RNASEH1, RNF11, RNF115, RNF144B, RNF168, RNF169, RNF185, RNF26, RNF4, RNF41, RNF43, RNF8, RORA, RPGR, RPIA, RPL22L1, RPL23A, RPL27A, RPL28, RPL36A-HNRNPH2, RPRD1A,
RPRD1B, RPRD2, RPS6KA3, RPS6KA6, RPS6KL1, RRP15, RSBN1, RSRP1, RTL6, RTL8A, RTL8B, RUFY2, RUFY3, RUSF1, S1PR1, SAA2, SACK1A, SACS, SAGE1, SAMD4A, SAMD5, SAMD8, SAMD9, SAR1B, SBK1,
SBNO1, SCD5, SCML2, SCN7A, SCN9A, SCUBE3, SDHC, SDR42E1, SEC14L1, SEC22A, SEC62, SEL1L, SELENOI, SELENOT, SEMA3D, SENP1, SEPTIN6, SERBP1, SERINC1, SERINC5, SERP1, SERTAD2, SESTD1, SETD5, SETD6,
SETX, SF3B3, SFMBT1, SFRP1, SGCD, SGTB, SH3BP2, SH3RF1, SH3TC2, SHANK2, SHE, SHISAL1, SHMT1, SHPRH, SHTN1, SIAH1, SIGLEC14, SIRT3, SLA2, SLC11A2, SLC12A1, SLC12A6, SLC12A7, SLC13A1, SLC16A1,
SLC16A4, SLC16A9, SLC17A8, SLC17A9, SLC18B1, SLC1A2, SLC23A1, SLC25A10, SLC25A30, SLC25A36, SLC25A46, SLC26A7, SLC2A12, SLC30A10, SLC30A4, SLC30A7, SLC30A8, SLC31A1, SLC35F2, SLC38A1, SLC38A2, SLC39A12, SLC39A14, SLC39A6, SLC44A3,
SLC4A10, SLC4A8, SLC5A12, SLC5A3, SLC60A1, SLC6A14, SLC71A2, SLC7A11, SLCO1A2, SLCO3A1, SMAD2, SMAP1, SMC1A, SMC1B, SMC2, SMCR8, SMG7, SMIM15, SMPD3, SMU1, SNRNP27, SNX31, SOCS4, SOCS5, SOX1,
SOX4, SP1, SP3, SPATA18, SPATA31A3, SPATA31A5, SPATA31A6, SPATA31A7, SPATA31C1, SPATA31C2, SPATA46, SPATA6, SPATA6L, SPCS3, SPECC1L, SPMIP4, SPOCK3, SPP1, SPRED1, SPRED2, SPRY3, SPTSSA, SRD5A3, SREK1IP1, SRGAP3,
SRP72, SRSF12, SRSF6, SRSF7, SRSF8, SSR1, ST13, ST3GAL2, ST8SIA4, STAM, STAM2, STARD4, STAU2, STEAP2, STK17B, STK24, STK26, STK35, STK38L, STRAP, STRN, STS, STX3, STX6, STXBP1,
STXBP4, STYX, SUCO, SUDS3, SUN1, SUPT7L, SUV39H2, SVIP, SWAP70, SYCP3, SYDE1, SYNC, SYNCRIP, SYNJ2BP-COX16, SYNPO, SYNPO2, SYT4, SYTL4, TAB3, TACR1, TAGLN3, TAOK1, TARS3, TASOR, TBC1D10B,
TBC1D24, TC2N, TCAIM, TCF24, TDRKH, TECPR2, TENM1, TENT2, TES, TET1, TEX15, TEX9, TFCP2, TFRC, TGFBR1, THAP1, THBS1, THEM4, THSD7A, TICAM2, TIGD3, TIMM10B, TIMM17A, TIMM23, TIMM8A,
TJP1, TK2, TLK2, TLL1, TLR7, TM9SF3, TMCO1, TMED5, TMED7, TMED7-TICAM2, TMEFF1, TMEM106B, TMEM116, TMEM120A, TMEM132B, TMEM154, TMEM167B, TMEM170B, TMEM182, TMEM183A, TMEM183BP, TMEM185B, TMEM236, TMEM242, TMEM245,
TMEM248, TMEM263, TMEM39A, TMEM41B, TMEM50B, TMEM68, TMEM98, TMOD2, TMPRSS11BNL, TMPRSS11F, TMTC2, TMX1, TNK2, TNPO1, TNRC6B, TOB2, TOLLIP, TOMM20, TOR1AIP2, TOX, TOX4, TP53INP1, TP53INP2, TP73, TPD52,
TPD52L3, TPH2, TRAF6, TRDMT1, TRIB1, TRIM2, TRIM23, TRIM32, TRIQK, TRMT13, TRMT6, TRMT61B, TRPC1, TRPM1, TRPM7, TSC1, TSC22D3, TSEN2, TSLIG3A, TSNAX, TSPAN13, TSTD2, TTC28, TTC33, TTC39B,
TTC7A, TUBB1, TULP4, TUSC3, TVP23C, TWSG1, TXK, TXLNG, TXNDC12, TXNDC17, TYW3, UAP1L1, UBASH3B, UBE2D1, UBE2E1, UBE2G1, UBE2K, UBE2V2, UBFD1, UBN2, UBXN6, UCK2, UGP2, UHMK1, UNC5C,
UPF3A, USB1, USF3, USH2A, USO1, USP14, USP22, USP33, USP45, USP46, USP47, USP6NL, USP7, USP9X, UTP20, UVRAG, VAMP2, VAMP3, VAMP4, VANGL1, VASH1, VAX1, VCF2, VGLL3, VHL,
VMA12, VMA21, VPS13B, VPS13C, VPS13D, VPS26B, VSNL1, VXN, WASHC2A, WASHC2C, WDFY1, WDR17, WDR26, WDR33, WDR5B, WDR82, WDR89, WLS, WNK3, WNT16, WNT5A, WNT6, WRNIP1, WSCD1, XKR9,
XPC, XPO1, XRN1, YAF2, ZBBX, ZBED4, ZBED8, ZBTB11, ZBTB18, ZBTB21, ZBTB33, ZBTB34, ZBTB38, ZBTB8B, ZC2HC1A, ZC3H12B, ZC3H13, ZC3H8, ZCCHC14, ZCRB1, ZCWPW2, ZDHHC15, ZDHHC2, ZFAND5, ZFP28,
ZFP91, ZHX2, ZIC3, ZKSCAN3, ZNF107, ZNF117, ZNF138, ZNF143, ZNF185, ZNF189, ZNF195, ZNF22-AS1, ZNF223, ZNF229, ZNF230, ZNF254, ZNF264, ZNF268, ZNF280D, ZNF285, ZNF317, ZNF322, ZNF326, ZNF396, ZNF45,
ZNF510, ZNF518A, ZNF527, ZNF566, ZNF567, ZNF578, ZNF587, ZNF592, ZNF607, ZNF611, ZNF614, ZNF652, ZNF662, ZNF678, ZNF681, ZNF714, ZNF736, ZNF764, ZNF770, ZNF785, ZNF793, ZNF805, ZNF81, ZNF879, ZRANB1,
ZSCAN25, ZSWIM7, ZYG11B

Gene list: hsa-miR-4637
